Transcription factor: tHMG1 (testis-enriched HMG-box-containing protein 1)
Species: Drosophila melanogaster
Database: TFLink, small- and large-scale evidence

Targets (109):
- prage (prage)
- FucTB (alpha1,3-fucosyltransferase B)
- alien (alien)
- CG7768 (uncharacterized protein)
- CG13876-RA
- RpL28 (Ribosomal protein L28)
- Hsc70-5 (Heat shock protein 70 cognate 5)
- CG3698 (uncharacterized protein)
- Irbp18 (Inverted repeat binding protein 18 kDa)
- Fer1HCH (Ferritin 1 heavy chain homologue)
- pigs (pickled eggs)
- mRpL23 (mitochondrial ribosomal protein L23)
- CG5321 (uncharacterized protein)
- CG8892 (uncharacterized protein)
- Bhmt (Betaine-homocysteine S-methyltransferase)
- CG10467 (uncharacterized protein)
- Ciao1 (Ciao1)
- CG18428 (uncharacterized protein)
- CG2765 (uncharacterized protein)
- CG13016 (uncharacterized protein)
- CG3552 (uncharacterized protein)
- gish (gilgamesh)
- BEAF-32 (Boundary element-associated factor of 32kD)
- Dic1 (Dicarboxylate carrier 1)
- CG10467-RA
- CG3625 (uncharacterized protein)
- PTPMT1 (Protein tyrosine phosphatase, mitochondrial 1)
- eIF1 (eukaryotic translation initiation factor 1)
- scat (scattered)
- tai (taiman)
- CG6511 (uncharacterized protein)
- BEAF-32-RA
- DCP2 (Decapping protein 2)
- tai-RA
- Art3 (Arginine methyltransferase 3)
- Vps33B (Vacuolar protein sorting 33B)
- CG34126 (uncharacterized protein)
- nej (nejire)
- Trl (Trithorax-like)
- RpL24 (Ribosomal protein L24)
- RpS3A (Ribosomal protein S3A)
- CG13876 (uncharacterized protein)
- Idh3g (Isocitrate dehydrogenase (NAD(+)) 3 non-catalytic subunit gamma)
- cry (cryptochrome)
- Spred (Sprouty-related protein with EVH-1 domain)
- Bdp1 (B double prime 1)
- SrpRbeta (Signal recognition particle receptor beta)
- CG34316 (uncharacterized protein)
- CG13933 (uncharacterized protein)
- tty (tweety)
- CG8531 (uncharacterized protein)
- RpS27 (Ribosomal protein S27)
- hebe (hebe)
- mRpS10 (mitochondrial ribosomal protein S10)
- MFS10 (Major Facilitator Superfamily Transporter 10)
- PIG-G (Phosphatidylinositol glycan anchor biosynthesis class G)
- Sesn (Sestrin)
- APP-BP1 (beta-Amyloid precursor protein binding protein 1)
- bbg (big bang)
- CG17294 (uncharacterized protein)
- did (diminished discs)
- bbg-RC
- Gk1 (Glycerol kinase 1)
- CG3788 (uncharacterized protein)
- GstE13 (Glutathione S transferase E13)
- Elp6 (Elongator complex protein 6)
- Fer1HCH-RB
- Chchd2 (Coiled-coil-helix-coiled-coil-helix domain containing 2)
- CG1146 (uncharacterized protein)
- Hrd3 (HMG-coA reductase degradation 3)
- HPS1 (Hermansky-Pudlak Syndrome 1)
- CG13390 (uncharacterized protein)
- Gapdh2 (Glyceraldehyde 3 phosphate dehydrogenase 2)
- Polr2F (RNA polymerase II, I and III subunit F)
- loj (logjam)
- CG1602 (uncharacterized protein)
- CG13018 (uncharacterized protein)
- InR (Insulin-like receptor)
- Fer2LCH (Ferritin 2 light chain homologue)
- CG8079 (uncharacterized protein)
- CG32243 (uncharacterized protein)
- CG5953 (uncharacterized protein)
- tzn (tenzing norgay)
- fliI (flightless I)
- CG34126-RB
- CG11357 (uncharacterized protein)
- CG18428-RA
- Nup37 (Nucleoporin 37kD)
- bbx (bobby sox)
- CG3437 (uncharacterized protein)
- Hexo2 (Hexosaminidase 2)
- Gyc76C (Guanylyl cyclase at 76C)
- Mal-A5 (Maltase A5)
- Fur1 (Furin 1)
- Hmg-2 (High mobility group protein 2)
- CG32022 (uncharacterized protein)
- papi (papi)
- CG6565 (uncharacterized protein)
- CG10165 (uncharacterized protein)
- RpS5a (Ribosomal protein S5a)
- CG11892 (uncharacterized protein)
- mRpL41 (mitochondrial ribosomal protein L41)
- ph-p (polyhomeotic proximal)
- Hsp27 (Heat shock protein 27)
- Pi3K21B (Pi3K21B)
- PolD2 (DNA polymerase delta subunit 2)
- CG13390-RA
- Try29F (Trypsin 29F)
- eIF4EHP (eukaryotic translation initiation factor 4E homologous protein)
